D-glycero-beta-D-manno-heptose 1,7-bisphosphate 7-phosphatase activity
Pseudomonas aeruginosa PAO1, Gene Ontology annotations

Catalysis of the reaction: D-glycero-beta-D-manno-heptose 1,7-bisphosphate + H2O = D-glycero-beta-D-manno-heptose 1-phosphate + phosphate.

Identifier: GO:0034200
Synonyms: D,D-heptose 1,7-bisphosphate phosphatase activity
Parent terms: is a phosphatase activity
Aspect: molecular function
Evidence codes: IBA biological aspect of ancestor; IEA electronic annotation; ISS sequence or structural similarity

Genes annotated directly (1):
- PA0006 (D-glycero-beta-D-manno-heptose-1,7-bisphosphate 7-phosphatase): enables, IEA; ISS; IBA
